# nucleolus

Organism: Homo sapiens
Source: Harmonizome dataset GO Cellular Component Annotations 2015
Set type: cellular component

A small, dense body one or more of which are present in the nucleus of eukaryotic cells. It is rich in RNA and protein, is not bounded by a limiting membrane, and is not seen during mitosis. Its prime function is the transcription of the nucleolar DNA into 45S ribosomal-precursor RNA, the processing of this RNA into 5.8S, 18S, and 28S components of ribosomal RNA, and the association of these components with 5S RNA and proteins synthesized outside the nucleolus. This association results in the formation of ribonucleoprotein precursors; these pass into the cytoplasm and mature into the 40S and 60S subunits of the ribosome. (Gene Ontology, GO_0005730)

Genes (808):
POLR1F, BARD1, SIRT6, ZNF146, VCX, MRI1, IPO5, GATA3, PLK3, RPS10, BUD23, ARFGEF1, E2F5, DNAJB1, AK6, SPATA2, CSTB, PIN4, NOVA1, ENC1, JMJD6, NOP53, DIMT1, WTAP, EXOSC2,
IK, PA2G4, MPHOSPH10, RPL21, DDX28, ESF1, STAT1, BCAS2, NOP56, RPL13A, UTP14C, EMC2, CCNT1, ZBED6, ZZZ3, ITPR3, SPATA24, POLR1A, C6orf89, COG7, SUPT20H, LY6K, KLHL7, HELQ, TSPYL2,
TRMT10A, MAK16, RGS12, USP36, TAOK2, XPO1, ZNF106, FOXJ2, FAM9A, DFFB, PHLDA1, DDX56, SELENBP1, CEP85, MKNK2, SIX1, MTDH, PHF8, DIS3, BHLHE40, POLR2F, TCERG1, RBM4, AGPS, NSUN2,
RPS3A, CETN3, PRKRIP1, TACC2, CERKL, PRKDC, WDR33, ORC4, PYCARD, RNMT, DDX5, LEO1, TCOF1, NEK11, PUS1, URB2, FGF13, ERCC6, BAZ2A, RBM4B, GTF2H5, NOAZFP, BMS1, POLR2A, RAD51,
EDF1, TOP2A, MEAF6, PNMA3, TBL3, ZBTB16, CCT5, ARID5A, CPS1, FBXO32, IPMK, SIRT1, DDX31, CIAPIN1, INO80B, RBM19, BRWD1, NOL9, ERI3, SERPINB13, RNF20, CASK, ARL4A, TOP1, GAR1,
SREBF2, NOM1, PLSCR1, ARL4D, ZNF506, ANAPC11, GPRC5B, SLC7A5, KNOP1, TERF1, OLA1, DCAF17, RPL7A, RPL9, AOPEP, FOXK1, PRMT2, ZCCHC17, NIP7, NDEL1, SENP3, EIF6, EXOSC3, ELP3, HINFP,
PES1, NMD3, THUMPD3, MXI1, RSPH4A, RIOX1, MDM2, PNO1, MCRS1, CCND2, RRP8, EWSR1, TBCA, XRCC6, PUM3, CDKN2AIP, CHD3, PPP1CC, CCDC106, SMUG1, ISG20, NF1, H1-10, ANP32B, RSL1D1,
SMARCA5, CA9, RRP36, RPS23, PRRX1, ATXN7, RPS3, NFS1, SRP72, HAUS7, METTL1, ABTB1, GZF1, TRA2A, RPS25, CENPW, UTP25, RBBP5, TUT1, ADAR, WDR36, GET3, STOX1, SPC24, KAT5,
YPEL4, GTF3C1, NARF, KDM4A, MAP2, NOL7, MRPL23, CMPK1, DAXX, ACIN1, DDX23, CDK12, DDX54, PYM1, ARID3A, SRP14, ABT1, FCF1, POLA1, ILF3, TNFAIP1, POLR1B, PARP10, POLR1E, RRP1B,
TAF13, STAG3, SKP2, COIL, TTF1, FBXO11, NFIC, STON2, PTPN6, EXOSC4, SIN3A, SNAPIN, ZDHHC7, PML, DEDD, BCLAF1, NIBAN2, P3H4, NOX4, RPS19BP1, WDR12, RRP12, RPL8, SUB1, WT1,
WDR55, NCF2, MRTO4, NEK2, PHF6, IMP4, SUMO1, NOC4L, NEDD1, PSPC1, PCGF5, NUB1, NONO, CHTOP, DIAPH2, DACH1, KMT5A, ELP1, RPS7, DHX15, FBXO25, RAN, INO80E, SNAPC3, BARX2,
CDK5RAP3, CTSB, RPS6, NPM1, NAT10, ZBTB33, RRP15, RPS6KA6, MYC, YPEL2, TFPT, IFI16, PLK4, RPL34, ZNF346, POLR1G, SNRPB2, BRIX1, XPO6, DNAJC14, DDX47, LDOC1, TMA16, RBBP9, ZNF655,
ZC3H14, BCL9L, EIF3A, RBL2, SMARCB1, RAE1, LARP4B, NOL10, KAT6A, TRAIP, ERI1, BTN3A3, ZC3H15, PHF12, NLE1, WDR74, OXR1, UBTF, TSEN2, FANCA, DHX9, MAD2L1BP, MORF4L2, STAG2, ZNF274,
MBD6, RAB8A, TRIM68, SAP30L, ZNF687, PWP1, SURF2, KDM7A, G2E3, RPF2, TSG101, UTP20, MED1, RIOX2, ZFHX3, TP53, TXN2, NUSAP1, PDCD11, LIN28A, SDAD1, SMC1A, EXOSC1, CDC5L, UBXN6,
GTF2B, DDX17, TSEN34, NOL12, KRI1, TOE1, DAP3, TREX1, STK35, CABYR, SBDS, CTSV, L3MBTL1, NHP2, GRB2, NOP58, NUCLEOLIN, DGCR8, SERGEF, YBX2, SNU13, KRR1, IL37, SPATS2L, LOC81691,
RPL18, VRK1, PFDN2, HNRNPR, RREB1, HUS1B, ISG20L2, EEF1A1, PNKP, ANKRD1, GEMIN2, S100A3, ACTL6B, RPL23A, KDM5A, TAF5, VPS25, PAFAH1B2, DDX51, KATNBL1, SP110, SPTBN1, DROSHA, KAT7, NSA2,
PLK5, CHCHD1, MPHOSPH8, ING3, SUZ12, MED27, TERT, LSM6, UTP4, TSEN15, GNL3, TDP2, DNTTIP2, PPP1CA, IP6K1, NOP16, KIF2B, RBPJ, HOMER2, DDX18, NANOG, SRP19, SENP5, SPRN, ATXN1L,
EZR, INO80C, SNAPC5, BCAR1, NF2, NLRP5, RPP21, APEX1, HINT2, CPT2, WDR3, ESRRA, PAK1IP1, RPL4, PSAP, UTP3, TAF4B, FAM32A, HAND1, CHD7, HNRNPM, ACOX1, TSR1, SNRPA, DHX37,
FGF18, ORC1, RPS13, RNF111, APTX, TSPYL1, TOP2B, UTP6, IDH3G, MKI67, ZMYM4, MIF4GD, HMGN5, CCDC110, MCM10, TXNDC2, XRCC5, GGN, UTP23, SRSF5, SPG11, OSBP, PHTF1, ABCB8, USO1,
MBIP, ITPR1, ACACA, TULP3, DCAF1, RBM15B, EED, CCNL2, PPID, MYO1C, EBNA1BP2, ARFGAP2, ERGIC2, GNL3L, DDX11, GTPBP4, KLK6, ARL6IP4, ELL3, NIN, MALT1, RBM28, RPL7, TLE1, FMR1,
RABL6, AGAP2, FGF22, HIF1A, RPS9, SIRT7, MDFIC, WDR43, GOLGA3, UTP18, CTCF, TMX1, GORAB, RASL10A, VCX3B, RPL11, ETV4, PPP1CB, FXR1, RNF213, KRT18, PLK1, STK24, DMP1, PINX1,
PELP1, YEATS4, HSPA8, ZPR1, RECQL5, RPL10A, EME1, CDCA8, DDX52, ERI2, RPS11, TXNRD1, CBX5, RBBP8, SMG6, HEATR1, RRP1, MRM2, KIF20B, APEX2, HLTF, NKRF, HJURP, DNTTIP1, TRAF6,
RPL36, LIN28B, NOP14, MIDN, RPL23, SEPTIN2, SETD7, ZCCHC7, AEN, PHF2, NAA10, PPP1R26, NOL6, CAPG, RPS2, ZMAT3, MYBBP1A, ZNF622, N4BP1, NOC2L, NUDT16, ACADVL, FANCG, ENDOV, RPL35,
RSL24D1, DAB2, TRIM41, SIPA1, MAF1, WDR46, NRIP1, NSUN5, FGF1, ZNF415, USP44, NOL8, AATF, EXOSC10, PNMA2, WDR75, RRS1, REXO2, CAMK4, RPAP2, RPS14, DTL, URB1, BYSL, CDC14B,
NOL11, NVL, NBAS, MCIDAS, FMR1NB, DHX33, ACAT2, MLLT1, PRMT7, KANSL3, SLC29A2, AK9, ACSL5, NOP10, RPAIN, PTBP1, RUNX3, HINT3, ABL1, PRDX1, KIF18B, REXO4, HOMEZ, EXOSC8, CDV3,
STX16, NOL3, SURF6, USP28, NGDN, PGRMC1, ANG, CRIPT, MYO10, VCX3A, BLM, SLC30A5, DDX21, PNMA1, PPM1E, ZNF207, CDK4, CDCA7L, SRSF9, TENT4B, ABHD14B, GCFC2, GPBP1, CCDC137, RFC1,
DEAF1, HMOX1, TIMELESS, IMP3, RCL1, RASL11A, RPS24, PARP2, PARP1, THAP2, RPS19, SHQ1, RDM1, NOLC1, BMAL2, ADARB1, BTBD10, NFATC3, POLR2G, NBN, MRO, SOCS7, RPF1, RBBP6, ATF3,
CD2AP, PIMREG, UBLCP1, NIFK, SSRP1, PHAX, PARN, EEF1D, RNF8, NUAK1, MED12, DDX24, SRPK2, ATF7IP2, RPS27A, FOXA1, SMC6, POLN, MOB2, CBFA2T3, WRN, GNL2, TYMS, RPL5, XPC,
EXOSC5, OASL, MDN1, MPHOSPH6, REV3L, FBL, AFF4, TCEA1, TAF15, RPL13, STN1, CHD2, NOP2, LRP1, MAP1S, KDM2B, BCL2L1, TSEN54, FRG1, XRN2, ZNF385A, FMN2, TIMM13, RRP9, FEN1,
MUS81, THYN1, PER2, NFIB, RCN2, MRPS31, DKC1, EXOSC6, MRPL40, LYAR, RBM34, SAPCD2, DNAJB9, DEDD2, AKTIP, PEX14, SLAIN2, UTP15, RPL3, NOC3L, TOP1MT, NSD1, ZNF750, DCLRE1A, NOL4,
SPIN1, BTD, C2CD4B, CRBN, RPL19, SRP54, NUP153, CRACR2A, LAS1L, MRPS9, TUT4, SRP68, MACROH2A1, RCC2, SDR9C7, KDM2A, UTP14A, H1-8, ILF2, GRWD1, EMG1, S100A16, FTSJ3, CARF, ZNF593,
NPM3, HUS1, ETV6, NUFIP1, RTF1, EXOSC9, C1D, GEMIN4, GTPBP10, RRN3, SEPTIN7, TEX10, SNX15, RGS2, DCAF13, EXOSC7, PITX1, YPEL3, HIRIP3, SETX, CRYL1, C1QBP, HSPA9, SCAF11, STAU2,
MTREX, FBXW7, CCDC86, FAM193B, SMARCA4, UTP11, DDX50, CUTC

Link: http://amigo.geneontology.org/amigo/term/GO:0005730
